# Decreased circulating cortisol level

Organism: Homo sapiens
Source: DisGeNET, all sources
Class: Finding

Score 0.1 to 0.3 (23):
- NR0B1 (nuclear receptor subfamily 0 group B member 1)
- CYP11A1 (cytochrome P450 family 11 subfamily A member 1)
- CYP11B1 (cytochrome P450 family 11 subfamily B member 1)
- CYP17A1 (cytochrome P450 family 17 subfamily A member 1)
- GLI3 (GLI family zinc finger 3)
- HSD3B2 (hydroxy-delta-5-steroid dehydrogenase, 3 beta- and steroid delta-isomerase 2)
- KCNJ11 (potassium inwardly rectifying channel subfamily J member 11)
- MC2R (melanocortin 2 receptor)
- NF2 (NF2, moesin-ezrin-radixin like (MERLIN) tumor suppressor)
- NFKB2 (nuclear factor kappa B subunit 2)
- PCSK1 (proprotein convertase subtilisin/kexin type 1)
- PDGFB (platelet derived growth factor subunit B)
- POR (cytochrome p450 oxidoreductase)
- SMARCB1 (SWI/SNF related BAF chromatin remodeling complex subunit B1)
- STAR (steroidogenic acute regulatory protein)
- ABCC8 (ATP binding cassette subfamily C member 8)
- AAAS (aladin WD repeat nucleoporin)
- TBX19 (T-box transcription factor 19)
- TXNRD2 (thioredoxin reductase 2)
- NNT (nicotinamide nucleotide transhydrogenase)
- SUFU (SUFU negative regulator of hedgehog signaling)
- MAGEL2 (MAGE family member L2)
- MRAP (melanocortin 2 receptor accessory protein)

UMLS: C1836623
